Gene set: cellular cation homeostasis (GO:0030003)
Species: Saccharomyces cerevisiae
Database: YeastEnrichr library GO Biological Process 2018
Set type: genes annotated to a Gene Ontology biological process

Genes (19):
ATC1, FRE8, HAL5, KKQ8, MDM38, NHA1, NHX1, PCA1, PDR5, PGM2, PHO80, SAT4, SKY1, SNQ2, TRK1, TRK2, VHS3, YLH47, YVC1
